hsa-miR-224-3p
Homo sapiens, ENCORI (starBase), predicted sites supported by Argonaute CLIP-seq

Targets (994):
ABHD13 ABI1 ABI2 ABI3BP ABL2 AC004223.3 AC008012.1 AC011511.4 AC068547.1 AC069544.1 AC073508.2 AC118553.2 ACAP2 ACAT2 ACER3 ACSL3 ACSL4 ACTR2 ACVR1C ACVR2A ADA2 ADAM17 ADAM22 ADAR ADCY9
ADGRL4 ADIPOR1 ADNP AEN AGO1 AHCYL1 AHR AKAP1 AKIRIN1 AL136295.4 AL353671.1 AL445524.2 ALDH1L2 ALG10 ALG9 ALPK3 AMER2 AMMECR1 AMMECR1L ANKFY1 ANKRD17 ANKRD27 ANLN ANO6 ANTXR2
ANXA5 AP3M2 APC API5 APOB ARF4 ARFGEF2 ARHGAP12 ARHGAP29 ARHGAP32 ARHGAP5 ARHGEF12 ARID4B ARID5B ARIH1 ARK2N ARL5A ARL8A ARMCX1 ARMCX2 ARMCX5-GPRASP2 ARPC5 ARPP19 ASH2L ASXL2
ATE1 ATF2 ATF6 ATG2B ATG5 ATL3 ATP11A ATP1B1 ATP2B4 ATP6V1C1 ATRX ATXN1 ATXN1L AZIN1 B3GALT2 BACH2 BANF1 BAZ2A BAZ2B BBX BCAT1 BCL11A BCL2 BCL2L2 BCLAF1
BEND3 BMF BMP2K BMPR2 BPNT2 BRI3BP BRPF3 BRWD1 BRWD3 BUB1B BZW1 C11orf58 C11orf87 C1D C1orf198 C1orf52 C21orf91 C6orf120 C6orf62 CACNA2D1 CADM1 CAMK2N1 CAND1 CANX CAPZA2
CARD8 CASK CASP3 CCDC50 CCDC88A CCN1 CCND1 CCSER2 CD109 CD274 CD47 CDC14B CDC42EP3 CDC42SE1 CDC50A CDK17 CDK5R1 CDK6 CDKN1B CDS2 CDV3 CEBPA CELF2 CEMIP2 CEP350
CEP85L CGGBP1 CHMP2B CHMP3 CHORDC1 CHST15 CHSY1 CLDND1 CLIC4 CLOCK CMPK1 CMTM4 CNOT6L CNTN1 COBLL1 COL11A1 COL5A2 COL8A1 COMMD6 CORO1C CPD CPEB2 CPEB3 CPNE3 CPSF6
CPSF7 CREB5 CREBRF CREBZF CRIM1 CRK CSDE1 CSNK1A1 CSNK1G3 CSPG5 CSRNP3 CSTF2T CTBP1 CTDSP2 CTDSPL2 CTTNBP2NL CUL1 CUL2 CXCL12 CYB5B DAZAP2 DCP2 DCUN1D3 DDIT4L DDX18
DDX6 DEK DGKH DHFR DHX40 DICER1 DIMT1 DIPK1A DLG1 DLG2 DNAJB14 DNAJB4 DNAJB6 DNAJC19 DNM3 DOCK4 DOCK5 DOCK9 DPYSL2 DUSP16 DUSP4 DUSP6 DYRK1A DYRK2 E2F3
EDIL3 EEA1 EFCAB14 EFNB1 EGLN1 EGR3 EHBP1 EIF2A EIF2AK2 EIF2AK3 EIF2S1 EIF3A EIF4EBP2 EIF4H ELK1 ELK4 ELMOD2 ELOVL7 EMP2 ENTPD4 EPHA4 EPM2AIP1 EREG ESCO1 ESRRG
ETV1 EWSR1 EXOC5 FAM111A FAM114A1 FAM169A FAM53C FAM91A1 FBN1 FBN2 FBXL12 FBXO28 FEM1B FEM1C FER FERMT2 FGF13 FIGN FKBP14 FLRT2 FLRT3 FMNL3 FMR1 FNBP1L FNDC3A
FNDC3B FNIP2 FOSL2 FOXA1 FOXG1 FOXN2 FOXP1 FOXP2 FRMD3 FRMD6 FRS2 FYTTD1 FZD4 G0S2 G2E3 G3BP1 GABPB2 GABRB2 GABRE GALNT7 GAN GATAD2B GDA GDAP1 GFRA1
GIGYF2 GLI3 GLRB GLRX5 GLS GNAQ GNPDA2 GOLGA1 GOLGA7 GPATCH2L GPC4 GPCPD1 GPM6B GPR180 GPRASP1 GPRASP3 GSK3B GTF2A1 GXYLT1 GZF1 H6PD HAPSTR1 HBS1L HDAC2 HDX
HECW2 HERC1 HHIP HIPK1 HIPK3 HLF HMG20A HMGB1 HMGB3 HMGN5 HNRNPA3 HNRNPK HNRNPLL HNRNPM HNRNPR HNRNPU HNRNPUL2 HRK HS2ST1 HSDL1 HSDL2 HSPA13 HSPH1 HTD2 ICE2
IDH3A IGF1R IGF2BP1 IKZF2 IL6ST ING3 INO80C INO80D IPO4 IPO9 IRAK4 IREB2 ITGA1 ITGA2 ITSN2 JAK1 JAZF1 JCAD JMJD1C JMY JOSD1 JUN KAT6A KBTBD8 KCNA1
KCTD12 KCTD21 KIF11 KIF23 KIF2A KIF5C KIRREL1 KIT KITLG KLF12 KLHL15 KLHL31 KLHL42 KLHL7 KLHL8 KMT2C KMT2E KPNA4 KPNB1 LARP4 LARS2 LATS2 LBR LEMD3 LEPROT
LIMCH1 LIMD1 LIMS1 LIN28A LITAF LMBR1 LMO3 LMO7 LMTK2 LNPEP LNX2 LONRF2 LPP LRATD1 LRATD2 LRCH2 LRP12 LSM11 LSM5 LYPD6 LZIC MAN1A2 MANEA MAP1B MAP2
MAP2K1 MAP3K1 MAP3K20 MAP7 MAPK10 MAPK6 MAPK8 MAPRE1 MAPRE2 MAST4 MATR3 MBLAC2 MBNL1 MBNL2 MBNL3 MBTD1 MCC MCM3AP MCMBP MDM4 MECP2 MED13 MED13L MEF2C MFSD6
MGAT4A MIB1 MICU1 MID1 MIER1 MIER3 MKLN1 MLLT11 MME MMP16 MOB1B MPHOSPH8 MPPED2 MPZL1 MRPL19 MRPL22 MRPL30 MRTFB MSL2 MTAP MTDH MTMR1 MTMR2 MTMR9 MTR
MTTP MXD1 MYCBP2 MYEF2 MYH10 MYLIP MYNN MYO5A MYSM1 MZT1 NAA30 NAB1 NAP1L1 NARS1 NAV1 NAV2 NAV3 NCBP2 NCEH1 NCOA7 NCR3LG1 NDFIP1 NDFIP2 NDUFA5 NECAB1
NEDD4L NEK7 NETO2 NEXMIF NFAT5 NFIA NFIB NFIC NFKB1 NLN NMNAT2 NOB1 NOTCH2 NOVA2 NPTX1 NPY1R NR1D2 NR3C1 NRBF2 NRIP1 NRP2 NRXN1 NTRK2 NUCKS1 NUCLEOLIN
NUDT4 NUDT5 NUFIP2 NUP153 NUP54 NUP58 OGFOD1 OGT OLR1 ONECUT2 OSBPL8 OTUD3 OTUD4 PABIR2 PABPC4L PAK1 PAK2 PALM2AKAP2 PALS1 PAM PANK3 PAQR3 PARP14 PATL1 PAWR
PBRM1 PCNP PCTP PDAP1 PDE10A PDE1C PDE3A PDE4DIP PDE7A PDIA5 PDLIM5 PDS5B PEAK1 PEAR1 PERP PEX13 PEX2 PFN1 PGAP1 PHAX PHF20 PHF3 PI15 PIK3C2B PIM1
PIP4K2B PITPNA PLAGL1 PLAGL2 PLEKHA1 PLEKHB2 PLK2 PLOD2 PM20D2 PNRC2 PODXL POFUT2 POLR1F PPARA PPIL1 PPM1H PPP1CC PPP1R12A PPP1R9A PPP2CB PPP2R2A PPP4R3B PPP6C PRCP PRDM2
PRKAA1 PRKACB PRKAR1A PRKAR2A PRKCA PRLR PRNP PROK2 PRP4K PRPF38B PRRC1 PRRC2C PRRX1 PRTG PSD3 PSMD12 PSMF1 PTAR1 PTBP3 PTEN PTGES3 PTGFRN PTGR1 PTMA PTPN1
PTPN11 PTPN4 PTPRE PTPRG PUDP PUM2 PURB PXDN PYCR2 QSER1 RAB10 RAB11A RAB14 RAB1A RAB21 RAB23 RAB3B RAB6B RABEP1 RALGAPB RAP1A RAPGEF6 RASA1 RASSF8 RAVER1
RAVER2 RB1CC1 RBBP9 RBM12 RBM18 RBM26 RBM41 RBM47 RBM8A RBPJ RBPMS RC3H1 RC3H2 RCHY1 RCOR1 RDX RERE REST RETREG1 REV3L REXO2 RFC3 RFC5 RFFL RFK
RFX7 RGS5 RHOBTB3 RIGI RIMOC1 RMND5A RNF103-CHMP3 RNF125 RNF152 RNF169 RNF2 RNF7 RNMT ROCK2 RORA RPP14 RPRD2 RRM2B RRP15 RSBN1 RSF1 RSU1 RTF1 RTN3 SAMSN1
SCARB2 SCML1 SDE2 SEC22C SEC24A SEC62 SEC63 SEL1L SELENOF SELENOI SEMA5A SENP1 SEPTIN11 SERBP1 SESN3 SF3A1 SFMBT1 SFPQ SFRP1 SGPP1 SGTB SH2B1 SH3BGRL2 SH3BP4 SH3PXD2B
SHOC2 SHPRH SHROOM4 SIK2 SIKE1 SIPA1L2 SIRPA SIRT1 SKIL SLAIN1 SLAIN2 SLC11A2 SLC16A1 SLC1A3 SLC25A24 SLC25A36 SLC30A7 SLC35D1 SLC35F1 SLC38A2 SLC39A11 SLC39A9 SLC44A1 SLC66A3 SLC71A1
SLC7A11 SLC8A1 SLF2 SLMAP SLTM SMAD2 SMARCA5 SMARCC1 SMARCE1 SMC1A SMCHD1 SMIM15 SMIM29 SNAPC3 SNCA SNRNP27 SNTB2 SNX1 SNX16 SNX27 SOCS4 SOCS6 SORL1 SOS1 SP100
SP4 SPAG9 SPARC SPCS2 SPCS3 SPIN1 SPRED1 SRGAP1 SRP9 SRPK1 SRPK2 SRSF1 SRSF2 SSBP4 SSH2 SSR1 SSX2IP ST8SIA3 STAG1 STAG2 STAMBP STARD4 STARD7 STC2 STEAP2
STK4 STOX2 STS STX16 STX7 STYX SUCO SULF2 SUPT7L SYNJ1 TAFA5 TAOK1 TAPT1 TCEA1 TCEAL8 TCF4 TCF7L2 TCP11L2 TEAD1 TENT4B TES TET1 TET2 TFPI TFPI2
TGFBR1 TGOLN2 THOC2 TIA1 TIGAR TIMP3 TIPARP TK2 TLCD3A TM4SF18 TM9SF3 TMED10 TMED2 TMED5 TMED7 TMED8 TMEM106B TMEM116 TMEM132A TMEM135 TMEM164 TMEM165 TMEM167A TMEM168 TMEM170A
TMEM248 TMEM33 TMEM41B TMEM64 TMEM97 TMOD3 TMTC3 TMTC4 TMX4 TNKS TNPO1 TNPO2 TNRC6A TNRC6B TNRC6C TOMM20 TOP1 TOPORS TP53 TRAK2 TRAM1 TRAPPC6B TRIM29 TRIM32 TRPS1
TRUB1 TSHZ1 TTBK2 TTC19 TTPAL TULP4 TWF1 TXLNG U2SURP UBA2 UBA6 UBE2D1 UBE2D2 UBE2E2 UBE2H UBE2J1 UBE2K UBE2N UBE2Q2 UBE2W UBP1 UBR1 UBR3 UBR5 UBXN2B
UBXN7 UHMK1 UNC80 UQCC6 UQCRH URI1 USF3 USO1 USP14 USP40 USP44 USP46 USP6NL VAMP4 VAPA VBP1 VCAN VCP VDAC1 VGLL3 VKORC1L1 VMP1 VPS26C VPS37A VPS53
VTA1 VTI1B VWA8 WAC WARS2 WDCP WDFY3 WDR26 WDR36 WIPF2 WNT5A WWTR1 XIAP XPO1 XPO4 XPOT XRN1 YES1 YIPF6 YOD1 YWHAZ ZBED4 ZBTB10 ZBTB18 ZBTB21
ZBTB34 ZBTB43 ZBTB44 ZC3H12C ZC3H14 ZC3H7A ZCCHC3 ZCCHC8 ZDHHC17 ZDHHC5 ZFAND5 ZFHX3 ZFP91 ZFPM2 ZFX ZHX1 ZIC2 ZKSCAN2 ZKSCAN8 ZMAT3 ZMYND11 ZNF107 ZNF148 ZNF180 ZNF24
ZNF275 ZNF292 ZNF318 ZNF451 ZNF461 ZNF510 ZNF519 ZNF551 ZNF562 ZNF571 ZNF599 ZNF652 ZNF654 ZNF704 ZNF706 ZNF770 ZNF780B ZNRF3 ZRANB2
